Organism: Drosophila melanogaster
Source: Gene Ontology annotations
Aspect: biological process
Evidence codes: IBA biological aspect of ancestor; IDA direct assay; IEA electronic annotation; IMP mutant phenotype

Genes annotated directly (17):
- moody (moody): involved in, IMP PMID:16213218; IMP PMID:16213219; IMP PMID:18199760
- Mdr65 (Multi drug resistance 65): involved in, IDA PMID:19295159
- Nrx-IV (Neurexin IV): involved in, IMP PMID:16213218; IMP PMID:18199760
- loco (locomotion defects): involved in, IMP PMID:10079238; IMP PMID:16213218
- Galphao (G protein alpha subunit o): involved in, IMP PMID:16213218; IEA
- cora (coracle): involved in, IMP PMID:18199760
- sinu (sinuous): involved in, IMP PMID:18199760
- pasi2 (pasiflora 2): involved in, IMP PMID:26329602; IBA
- gcm (glial cells missing): involved in, IMP PMID:18199760
- Nrg (Neuroglian): involved in, IMP PMID:16213218; IMP PMID:18199760; IEA
- pasi1 (pasiflora 1): involved in, IMP PMID:26329602; IBA
- Gli (Gliotactin): involved in, IMP PMID:7539719
- nrv2 (nervana 2): involved in, IMP PMID:16213218; IMP PMID:18199760
- kune (kune-kune): involved in, IMP PMID:20407131
- pck (pickel): involved in, IMP PMID:18199760
- Cont (Contactin): involved in, IMP PMID:18199760; IEA
- Galphai (G protein alpha subunit i): involved in, IMP PMID:16213218; IEA

Shown not to apply (4):
- CG6398 (uncharacterized protein): involved in, IMP PMID:18199760
- CG45049 (uncharacterized protein): involved in, IMP PMID:18199760
- kune : involved in, IMP PMID:18199760
- CG3770 (uncharacterized protein): involved in, IMP PMID:18199760

GO term: establishment of glial blood-brain barrier
Establishment of the glial barrier between the blood and the brain. The glial cells in the brain are packed tightly together preventing the passage of most molecules from the blood into the brain. Only lipid soluble molecules or those that are actively transported can pass through the blood-brain barrier.
Identifier: GO:0060857
Synonyms: establishment of glial BBB; establishment of glial blood/brain barrier
Parent terms: is a glial cell development; is a establishment of blood-brain barrier
